EFTUD2 K562
Homo sapiens, ENCODE eCLIP, as collected in the RBP Gene Set Collection v1.0

Content: genes whose RNA carries reproducible eCLIP peaks of the protein in the named cell line

Bound RNAs (2250):
REXO2, CIZ1, TRMT2A, STIL, MORF4L1, ILF3, HMGB2, ANKRD36B, MIR6751, HECTD4, CYC1, CYBRD1, NASP, ZCCHC8, HSF4, POLR1H, UBE2O, RAB18, ANAPC7, MIR4722, ATP6AP1, LAS1L, MIR6808, KBTBD11-OT1, PKM,
BRD2, MAP3K6, GPR107, MYL6B, RNF4, SEPTIN9, CORO7, MED15, ELMO3, UBE2M, UROD, CALCOCO2, ZNF782, PPIL2, MIR6824, TIMM23B-AGAP6, MIIP, HIPK1, RPL22L1, FRA10AC1, CMAS, IDH3B, HNRNPU, ABO, ICE1,
RPL12, RBL2, UPF1, HEPH, GLS, EI24, PRPF31, TMEM94, SMCHD1, TALDO1, SET, TMED9, DHX30, POLA1, BAG6, PCSK9, NSMF, EIF3G, OGFR, SLC1A5, DGKZ, NDUFS2, NFKBIA, TANGO2, CDCA2,
TAL1, BTF3, RBBP7, BHLHE40, ZDHHC14, OPA1, PPP4R3A, WEE1, UBE2Z, LAMA5, MTDH, DUSP1, PLEKHA2, ZNF598, RAP1B, ZWILCH, SF3A3, NXF1, TPP1, TCF25, EIF3I, ELP2, USP14, KAT5, MIR6850,
FASN, TCERG1, VDAC3, MRPL16, TMC6, NDUFA5, OTUD4, NET1, TMEM201, PUM1, CHMP2A, HMGN1, SLC19A2, SIDT2, NAP1L1, SPPL3, ARHGAP4, DBF4, DDIT3, AP2A1, PTTG1IP, ARHGEF12, PWWP2A, BBC3, MIR1226,
AKAP9, EEF1D, SON, DNMT1, RNF149, MARCHF7, DCAF15, EEF1G, LIAS, NOP58, SCAMP4, RECQL4, WSB1, SLMAP, GALNT12, CISH, RPS3, METTL17, MIDEAS, RAD21, STAG2, KDM2B, FGFR3, SPTA1, EML2,
IGF2BP2, LRIG2, TMEM259, PLXNB2, PPIA, EXOSC10, RPL17, RELT, PFN1, SEPTIN11, UFD1, TRIM41, KIFC1, DPAGT1, ZNF83, ATG16L2, RACK1, XAB2, USP19, MRPL52, WDR55, UBC, C9orf78, SUN2, MXD1,
PLAGL1, NDC1, LYL1, PGK1, TACC3, RSRC2, DYNC1LI2, MSH5, CDK10, RAB14, PAK1IP1, TNKS2, PPP1R10, WRN, GADD45A, NARS1, KIF11, GLYR1, CLK1, YTHDF1, TNS1, ATF2, CTTN, RAN, NEMF,
XPO5, TBC1D23, EIF3K, RBM10, SNHG4, HNRNPAB, ZDHHC6, NRBP2, FAM117A, CSNK1E, P3H3, OAZ1, MIER1, ELOF1, BCL2L2, HYOU1, WIZ, ATP1B3, SMARCA4, E2F4, KCTD3, MED13, GLMN, PSME2, HSPA8,
PRPF19, STIP1, NUSAP1, KHDC4, RNF126, PRKAR2B, WASH4P, VPS29, MIR6803, AKT2, UQCRC1, SLC71A2, FURIN, TRAP1, DDX55, HMGN2, LTBP4, POLR3E, LGR4, MINK1, FNBP4, FHL3, EXOC3L2, AKR1A1, UBAP2L,
SLC25A36, BZW1, MAST2, RTCB, TXN, WDR48, CDC25B, UQCRC2, CUL7, VCL, RFC4, ATP5MC2, SNORD70B, SNHG21, FAM3C, VAPA, SUPT7L, RBM23, SRF, HNRNPH1, UCP2, ARHGAP21, PKN1, MAN2A2, HACL2,
COL18A1, DEDD2, WASF2, ADAMTS14, MIR1229, DDX17, CLIC1, ACSS2, SPACA6, SNORD19, RPL35, TMEM256-PLSCR3, KLC1, CDK1, CAPN2, CBX3, HMGCR, PFKP, SELENOW, SAT1, CCDC137, STXBP3, TRA2A, SLC20A1, ANKRD28,
SPPL2B, DNMT3B, CTSA, PLEKHM2, RPL18, SAMSN1, MIR6859-4, NBEAL2, GOLGA6L9-OT1, RAD23B, FCGR2A, RBBP5, HSP90AA1, DDX51, PSMD9, SEL1L3, BAG4, GTPBP2, PHF19, CCNY, ABCC1, BNIP3L, SRSF5, ARHGAP11B, MIR1237,
RPL9, TMEM138, KCNH2, HSF1, PCYT1A, HEMGN, ASXL1, RAF1, PRPF38A, SLC43A3, RPS21, GALT, SREBF2, CDK16, GNG5, TPTEP2-CSNK1E, GOLT1B, ABCF3, RNF214, SNRNP200, ARFGAP1, TROAP, FARSA, PANK4, CEP85,
SF3A1, ECPAS, RFXANK, HIRA, RANBP1, RPS3A, HMGXB3, FMC1-LUC7L2, ABHD5, ATP13A1, TFR2, MIR6848, MTSS2, PAN2, AURKA, KDM5B, RPLP0, DDX39B, ATP8B2, SEC61G, CBX8, TARS1, SNHG15, KMT5A, CBX4,
RPS9, CDK11B, RPL7L1, GPBP1, NPM1, PHF5A, LARP1, NF1, SMTN, NFIC, CTDSP2, FDPS, ARFIP2, GAS6, C22orf39, SLC71A1, GPAA1, AARSD1, GTF2H4, IPO9, CSAG1, NDC80, TRIM27, CARS1, LMF2,
PRMT1, RPL3, INTS8, C1orf159, PLOD1, IFNGR1, HNRNPUL1, DUS1L, GTPBP4, COPB2, NOP53, LUC7L3, TRRAP, MNMIP1, ABL1, SLC4A2, SEMA4C, RCL1, SEPTIN5, PTBP1, ATP11B, MKNK2, DGAT1, FASTKD4, PDHB,
THAP9-AS1, KANSL3, TNIP1, AUH, CEP43, SUPV3L1, STIM2, HERC1, ATG2A, THOC6, RPS7, ATF6B, RNF114, TESC, DBN1, MXRA8, CENPE, PELP1, MACF1, CNOT3, ITGB1, R3HDM4, BEX4, POMGNT1, UBE2D1,
STARD7, TBL3, IDI1, ATG4D, TOP1, DNAJC2, UBA2, DDX42, EIF5, HBP1, PIM2, PPP2R1A, SCAF4, TIMM44, RNF123, NOL8, RPL7, PKN2, PNCK, RPS6KA3, CTU2, DEK, CTNNB1, MAPK8, HBA1,
STX5, UBE4B, DCTN4, PCGF1, STAT2, CCDC66, PSMD4, FASTKD1, CPSF1, PKN3, PIF1, UBL5, FDFT1, ADCY7, CEP135, YIF1B, MIR3620, TAPT1, SNORD72, EIF4G1, DDX3X, SEC24C, KDM4B, PLOD3, TOP2A,
ORC4, MIRLET7A1HG, PDHA1, PCCB, SIRT2, CTNND1, GPKOW, MRPS6, CDCA5, FBL, NAE1, SLC18B1, SLC26A6, ZNF276, TUT4, NPTN, RBFA, PHKG2, SREBF1, SIK3, USP12, GSK3A, ATP5F1A, AGRN, CSK,
CAPN1, ACACA, RIT1, HLTF, SNHG29, AHCYL1, SPHK1, ARFGAP2, SRPK1, SUPT6H, ATF7IP2, ARAF, SH3GLB2, CKS2, SLC6A8, PSME3, LRRC40, CHUK, PPP2R2A, YEATS4, OIP5-AS1, IARS1, TLK2, U2SURP, RRP36,
PPP4R1, KDM1A, TAPBP, PBXIP1, PSMD3, RUSC2, KIF15, INTS1, CSE1L, SRSF7, FAM20B, MAP4K3, KPNA6, PABPC4, HSPA9, RPL38, PLCD1, ULK1, RHBDF1, SNRPB, TRAPPC8, ARPC1A, IPO13, GCN1, SLC2A1,
SLBP, PPME1, GALE, AURKB, IFRD1, RYK, BIRC2, TIA1, FRRS1, TPRA1, ERAL1, NFXL1, BRCC3, SENP3-EIF4A1, PACS1, EML3, ARHGEF25, PPDPF, VPS33B, BAHD1, NDRG2, EFTUD2, NCOR1, KSR1, TTC14,
MED14, LSM7, GPCPD1, DERL1, USP10, GCAT, AFF4, DNAJC6, TBC1D22B, CENPC, PTBP2, FAM8A1, PSMD14, H2AZ1, MTF2, DENND4B, DANCR, POLR2H, RING1, PRRC2C, DHX15, N4BP2L2, SLC3A2, DMTN, JARID2,
KMT5B, PEBP1, AP3D1, ADAM9, HMGA1, NLRP1, RBM14-RBM4, TOE1, PSMD2, TSC1, KIF18B, TTC3, FLCN, ANKRD11, PIP5K1C, ANKRD27, ZFAS1, RABGGTB, VDAC2, MAN2C1, RNU5E-1, MCMBP, NOLC1, MACROD1, MSH5-SAPCD1,
ARHGEF10, KDM2A, USP34, CHD2, CDC45, SRSF6, GORASP2, XYLB, EEIG2, SYNGAP1, LYPLA1, PTPN23, NECAB3, SCFD1, AUNIP, RAP1GAP, SNX1, KIF2C, HNRNPF, MPP1, SHROOM1, CHD9, PDCD4, COQ4, MIR638,
ARHGAP33, POLR2A, PHAF1, HDAC1, JPT1, LONP1, SSBP3, CD46, NACA, TFRC, PRR14, FDXR, AGTRAP, ARRDC4, MTCH1, STMN1, BRWD1, RNF10, MICOS10, SHC1, PFKL, CUTA, EIF5A, THOC2, PAF1,
MYB, TSC2, SNHG17, SBNO1, ZC3H14, UNC13D, LMO2, PPIF, ELOVL5, ZC3HAV1, METTL22, ATXN2L, USP20, PA2G4, UBE2L3, TSPAN17, BTAF1, DNHD1, ABCF1, MED24, PAM16, EIF4A2, EIF1, FOXK2, CAP1,
SEPTIN7P13, ANKRD13D, ESYT1, NPAT, COLGALT1, CHORDC1, DLST, TMEM87A, RAD23A, EIF1AD, PSMD8, EIF4H, MIR636, BLTP2, CDT1, HDAC6, NUP188, FERMT3, H3-3B, HAUS5, SLC25A37, TBC1D20, SREK1, CERS2, ANKRD36C,
FADS1, OGT, DCTN2, TMA7, SF3B4, PIK3CB, GABARAPL1, RAD9A, USP24, LRCH4, CCT4, COG4, GPAT4, ADGRE2, NBL1, UROS, IARS2, YY1AP1, SCNM1, MIR3667HG, SEPTIN6, RGL2, MIR6875, RBM42, PAX8-AS1,
CABIN1, OS9, ANAPC5, TENT4A, ZFPL1, ANKRD10, POLB, PSMA3, GAPVD1, ATP6V1B2, SREK1IP1, GUK1, PPP1CB, MYC, NAP1L4, BUB1B, HPS1, MIR939, DAZAP1, RPS26, RPS10, SRSF1, UBXN1, SMAP2, MYLIP,
EHBP1L1, GDA, GLUL, LARP4B, UBR4, GPR162, OBSCN, ESPN, SKIC2, MARCHF6, FKBP2, PRPF8, SF3A2, SSB, PRPF39, GSE1, ADAT3, TMEM39A, MRS2, AGAP1, NOAZFP, HSP90AB1, UBA52, C2orf42, UBE2S,
CDC27, NELFCD, TMEM168, NAMPT, SNRPC, RCC1, PIEZO1, TBL1XR1, RPL14, GANAB, ZNF445, DDIT4, NUP160, OSGEP, FOXJ3, SH2B1, ADAMTSL4, MKI67, RPL18A, DKC1, WDR3, PNKP, CNOT1, INCENP, EYA3,
MRPL55, VAMP2, RPS18, BTNL9, EMG1, PER1, SRSF11, ATAD5, CRY1, GAPDH, HARS2, TMEM181, SCD, POR, CSPP1, ASNS, RPL8, INPPL1, MTA2, IL17RC, HGS, FAU, MTPN, CLK3, KDM5C,
NCAPH2, PRPSAP1, DDX5, SLC25A11, CAPRIN2, RNU6-33P, RPS6KB2, USP48, ZFPM1, CHID1, MRPL38, CCT6A, CDC42BPG, RPL34, DLEU2, TAF15, SNHG3, NARF, TIAL1, SLC7A11, NDUFV1, LUC7L2, MED23, KCNIP2, CBFA2T3,
ARPC4-TTLL3, TMEM209, DSCR4, TPX2, SPSB3, BSCL2, EIF2D, WDR62, RNU6-4P, CCDC18, ABCD4, EIF4A3, HIP1R, KIAA0232, USP33, WDR74, LUC7L, ACTR1B, GNAS, CAPZA2, NDUFAF5, RBM8A, WDR6, DENND4C, DAGLB,
MARF1, UBE2Q2P1, ATXN7L3, TUBA1C, IPO5, RPL10, POLE2, TUBB4B, HINT1, GSR, BLVRB, EPB41, KIF5B, PRKCI, MRPL4, IQGAP3, RBM28, DENND4A, DPH7, UTP15, ACAP3, TOMM40, NT5C3A, PSMA4, PNP,
MGRN1, RSRP1, THUMPD3-AS1, WIPF3, RNU6-1, YTHDC2, SRSF2, P4HA1, ITGA5, FSD1L, RRP8, WASH7P, DIP2A, B4GALNT4, C8orf44-SGK3, VARS1, NUCB1, THOP1, ILF2, MYL6, TMEM63A, FAM133B, ANKRD9, CCHCR1, EWSR1,
UBALD2, PILRB, ELAC2, ARID3A, PLK1, EXO1, BRD8, PAXIP1, PTTG1, POLD1, ZNF692, SNORD12, FADS3, USP15, TNFRSF12A, ESS2, CCNL1, PRRC2A, CCNB1, IK, DPM1, RPS14, CREB3, NKRF, HM13,
CMIP, PPAN-P2RY11, KNTC1, CASC3, VMP1, SNRNP40, CPNE7, HNRNPLL, CENPX, SCAP, DPP7, SERHL2, ATP6V0A1, PLSCR3, CD81, CCNG1, RIC8A, EEF1A1, TOMM40L, TMX2, EIF2B1, SERBP1, DUS3L, DAPK3, DHX34,
HNRNPA1, TKT, DSCC1, CAPN15, MAFG, NDUFV2, ATG5, TMEM161B-DT, RNU6-45P, NSMAF, SLC5A3, GRK6, PPP1R13L, PI4KAP2, GRAMD1A, RREB1, CREBZF, ZZZ3, FHIP1B, UBE2A, NUP85, FTSJ3, NRDC, UBA6, TRMU,
NCAPD2, CPED1, BCLAF1, EDC4, YWHAE, LEPROT, PHF1, NAA35, UQCRQ, SHCBP1, KPNA4, NFAT5, KHSRP, PIM3, PSMD12, TCF3, GFPT1, UBTF, RHAG, FBXO5, DHPS, ACTL6A, EMC1, SUN1, SLC25A25,
NCLN, NUP58, FANCA, ATP11A, NSD3, TMOD1, CPSF7, CCP110, TBPL1, DRAM2, SSX2IP, RNPEP, EFR3A, VPS28, EIF4E, RRP9, INTS3, SKI, CD55, PATL1, ZNF282, COMT, DHX38, HDLBP, SNX9,
RABGAP1, LARS1, LAMTOR3, RNF207, NUP214, RPS6KA4, CDC16, RNU5D-1, ZFYVE27, MAPKAPK2, SNRNP70, ZNF655, FLNC, TAOK2, STRBP, PTOV1, CDC42, YWHAZ, SIRAL2, TMBIM1, ACIN1, PCBP2, PNPT1, MED12, RBM38,
LMBR1L, CAPN7, DENND5A, RPS13, NUMA1, NUP62CL, DHX36, HSP90B1, TRIM25, MVD, MYL12A, PLD5P1, PAPOLA, NBAS, CD63, FBXO11, SSRP1, RNF5, LDLR, CDK4, PPP1R12C, GOSR1, RPS17, SZT2, RNF2,
SLC2A4RG, GRINA, MTFR1L, ZUP1, MIR6515, HNRNPL, TYMS, UNKL, RTF1, SFI1, ESYT2, IRF2BP2, GLOD4, AUP1, NR1H2, PRKAB1, PYCR2, RNASET2, MARK3, MOV10, RPS25, CCT2, DOLPP1, STXBP2, AP2M1,
ARHGAP19-SLIT1, PAXX, POLDIP2, TLE5, RIPOR3, NDUFA13, JTB, CDC20, POU2F1, SAFB, TFAM, BMS1, RPS6KB1, ZDHHC9, INTS11, PCYT2, NEURL4, GNB2, MIR223HG, MAPK1, GMPPA, PLXNA1, PWWP3A, MIR6734, TOP3B,
BAZ2A, HELZ, OSBP, TMBIM6, KMT2B, ZMYND19, SART1, STAM, FCHO1, CCS, ARVCF, VGLL4, MAZ, VPS13D, TPM4, AHI1, TXNRD1, RNF157, PPP2R5D, PTPRS, PNPLA2, ISYNA1, MPV17, RNPS1, MBD6,
CLCN6, TBP, SNX4, RPL10A, GINM1, DDAH2, CORO7-PAM16, PSMD5, FNIP1, SF3B3, TPM3, WDR46, POT1, VAMP7, NCOR2, FLNA, CUL4A, E4F1, STARD3, GMCL1, C21orf58, TOP2B, NR2C2, RSBN1L, LBR,
AHCTF1, PRDX3, TNPO3, MTHFD2L, UQCC1, ADD2, SCART1, GATA2-AS1, RNU6-9, NONO, TMEM106C, CLASRP, CYB5R1, ZMYM3, GPI, RPS12, LAPTM4A, DLD, MMS19, ARL8A, CRELD1, RNU6-42P, URB1, MIR6832, NPEPPS,
ZNF518A, LONRF3, BIRC6, ARID4A, CREBBP, RTN4, UBE2I, TAFAZZIN, CDAN1, DDX56, URGCP-MRPS24, PSMB4, CWC15, DDX6, MSMO1, SEC61A1, TMEM41B, UPF3B, PKD1, ECT2, HSPG2, OPLAH, BAX, DTL, RPL23A,
KIF1C, DNAJC8, LSM8, RCOR3, PTS, SRSF3, ZNF160, GAB3, LSM2, SEC16A, CALR, SS18L2, SQSTM1, SRPK2, GSTK1, KRT8, RASA3, TIMM23B, ZMYND8, GSTP1, PDE4A, MTMR14, TMX1, EIF3B, NUS1,
SPAG9, ANKLE2, MUS81, RAB1A, KEL, MYNN, ATM, ELAPOR2, RPS8, RBM14, PTGES3L-AARSD1, HJURP, NFRKB, SKIC3, MIA3, HMGB1, WDR26, DHX9, CNOT2, COPA, CFH, RILPL1, NAA25, SLC35E2B, ATP5F1C,
RABGAP1L, TXNIP, ALDOA, RAB26, CENPT, HP1BP3, PITHD1, FIP1L1, PSMC6, SETD5, MIR17HG, STRIP2, MCM7, CCNF, YTHDF3, EIF4B, RPL13, TMEM131, CRTC2, BSDC1, SF3B1, ZHX1, TRPM7, FBRSL1, ZC3H3,
LRPPRC, MIDN, MTREX, TPP2, HDAC3, RPS28, STAT5A, GTPBP3, FBRS, HSPA5, AFMID, CHEK1, PPT2-EGFL8, YES1, SARAF, NCAPG2, PPAN, CCDC57, SHMT2, PLEKHJ1, PDLIM7, UBE2D3, IQSEC1, MRPS10, CPSF6,
B4GALT2, RFWD3, USP9X, MAP4K5, SNU13, ZNF316, PLEKHG2, SEC13, ZMIZ2, TMSB4X, METAP1, PITPNB, UBXN6, MYL4, RHEB, FAR1, RTCA, CLTC, ARHGEF2, SLC25A29, PRC1, SRRM2, PSAP, IGF2BP1, COQ8A,
AGAP3, RPL7A, REEP4, DNAAF4-CCPG1, INTS6L, PPP1R15A, MYO18A, BRWD1-IT1, ECI1, STX12, TRAF4, HEPACAM2, PSMC5, HNRNPA3, STAT6, DYNC2I1, BRD4, APLP2, UBE2J2, GTF3C2, LSS, PRRC2B, COX5B, RUVBL2, TNPO2,
MEIOB, RLF, STRN4, SAPCD1, EIF2AK1, PHIP, STAT5B, EGFL7, ACO2, OSBPL9, UVSSA, PDXK, FYTTD1, PSME4, MDC1, ANAPC2, C6orf136, ACSL3, HERPUD1, RHOT2, SNORD37, WTAP, VRK1, GABBR1, TXLNA,
HNRNPUL2, ENTPD4, IP6K2, RFESD, SIRT7, PDK1, UQCRH, VARS2, CC2D1B, NOL6, KDM6A, TSR1, MOB1B, FLOT2, GGA3, FASTK, SS18L1, TRAPPC14, RTN3, ANP32A, WDR59, TBC1D22A, PLXNA3, FPGS, AKAP8L,
HMBOX1, SFXN1, ATP5F1B, SRCAP, ARFGEF1, CHD4, SNX5, CAD, TICRR, ACBD3, ATP5MC3, SLC12A4, CDC42SE1, CYTH2, ZNF292, NUP155, ANAPC4, TSC22D2, CALM2, MRPS5, CPNE1, ANKMY2, CNN2, HNRNPH3, PRPF38B,
POTEE, SMARCC2, ANXA2, NSUN2, SLC43A1, RAB3GAP1, RPL29, WDR4, RNF40, CROCCP2, EIF4A1, SFT2D2, ACTG1, SNORD30, SRP9, USP21, LENG8, RANBP9, LSM14B, TRNAU1AP, RCHY1, IVNS1ABP, RPL37A, PFKFB4, TELO2,
RRP1, MRPL9, RNF213, SLC35H1, TCIRG1, NELFE, KHDRBS1, SYVN1, CCNL2, LASP1, SKP1, ENO1, DDB1, RNU5A-8P, VDAC1, MIR6743, MACROH2A1, POLRMT, PHF2, RPS6, COPS6, ZYG11A, RICTOR, CCDC22, ADH5,
CIRBP, TRMT13, ZCCHC17, KCNJ6, CA8, CSNK1G2, MLLT1, PIDD1, MLF2, LRP5, SLC25A39, RPS27, NOC2L, TRIP6, RBBP4, MIER2, GABRE, PPP6R3, BOP1, TSEN34, H2AZ2, SCYL1, FAM53C, RPL11, NAA10,
SOX2-OT, PNRC2, COQ8B, MLST8, NDUFS3, THOC1, UFM1, MATK, MAP7D1, GYPC, RPL4, HDAC5, BMP2K, DGCR8, TRIM13, CCDC9, PBX2, GDPD3, UBR2, GRAMD4, ANKRD52, MBD4, ARMH4, ATP6V1G2-DDX39B, UBA1,
RHOBTB3, RNF44, TRIM11, ZWINT, DVL1, TNPO1, XRN2, TRPC4AP, PNISR, P3H1, HDAC7, GNL3, PIK3C2A, PTGES2, MICOS10-NBL1, BSG, UBE2Q2P2, NUP153, ATP2B1, KDM3A, PSMD11, GPX4, CAPRIN1, OAT, PRKCD,
HMBS, UCHL5, SLC6A6, RPS2, MAPRE3, ZNF207, DUS2, MLLT10, MGAT4B, DMPK, RCOR1, RAE1, PXMP2, SLC25A3, RFC2, COMMD3-BMI1, SRRM1, SLC11A2, STARD4, KIF22, SGK1, SENP7, GOLGA2, TRAPPC3, ERMAP,
VPS8, SAT2, ENO2, DDHD2, RXRA, ARID4B, ETFA, SEC14L1, TRAPPC13, GATA1, PLK3, RPL21, GTPBP1, HNRNPD, PPRC1, WAC, TRIM38, NUDC, PPP1CC, DPH1, JUP, LIN9, CDCA8, MED25, VIM,
SFPQ, DOCK11, PSMA3-AS1, GNB1, C1orf35, DAP3, POLR1C, DHCR24, SARNP, MIR6742, SAP30BP, AGK, RAD52, GS1-600G8.3, RAC1, CLCN7, U2AF2, NAPRT, BMP1, ATP6V0B, FLOT1, UBR5, GP1BB, SLC39A7, TRPM4,
MAP4K2, PIM1, WDR5, SLC5A6, NME3, LEPR, URGCP, KPNB1, KNL1, GRK2, PCGF3, SLC52A2, WDSUB1, FTSJ1, RSPRY1, RBMX, SNAPC4, FUS, ASAP3, SEMA7A, C8orf33, RPS27A, TYK2, MAT2A, SLC38A2,
BMI1, RHOC, PCM1, PSMD13, QSOX1, PRR13, HNRNPDL, CXXC1, CHASERR, UBR3, TRIM28, GAS5, VEGFA, RBM39, PPTC7, ACD, PHKB, CEP95, ARL8B, SLC29A1, ZC3H15, PPOX, ELP5, ZSWIM8, SACK1D,
CIC, DYNC1H1, PDE8A, KLHL18, NOXA1, ATP13A3, COASY, SRSF4, MAP2K7, CCDC18-AS1, CCPG1, KRT18, VASP, SNRPG, ARF1, ABCB6, THRAP3, GGA2, ARHGDIA, TECR, TPRG1L, SESN2, TLE3, TNFSF9, NPLOC4,
ALDOC, RPS20, ZNF331, TUBA1B, WASL, PKMYT1, MECP2, MRTO4, SMARCD1, TASOR2, FMR1, NUMBL, YTHDF2, STX3, FAM222B, DDX49, RPL5, TRA2B, GTF2H3, HBG1, PDIA6, NPRL2, WDR43, SNHG1, UBAC1,
FUBP1, CCNT2, CALM3, SF1, SEC31A, TENM1, KPNA2, RBM3, EPHB4, ELOVL1, SMG9, RPS10-NUDT3, ATAD2, PDE7A, SQLE, GFM2, RPS5, FTL, TARBP2, BCR, ZNF706, PPP6R1, MAPK15, AARS1, ILK,
TP53BP2, BCKDK, FLAD1, SMC4, DCUN1D5, GCLM, ODC1, GORASP1, KMT5C, HECTD3, MYO19, LY6G5B, FOXK1, FZR1, RHOBTB1, MOB1A, YIPF6, TMEM214, EMD, PHRF1, DAPK1, SUPT5H, TTC17, EHMT2, C8orf44,
KLHL24, CR1L, TP53, RCE1, PLEKHH3, BUD23, RABL6, ZNF367, PDXDC1, TMEM63B, G3BP2, PDAP1, MYRF, GOLGA4, NUB1, MIR3940, RNU5E-4P, MTG2, NICN1, AP1G2, EIF3E, ARID1A, FBH1, TPI1, HUWE1,
DVL2, RPL17-C18orf32, YTHDC1, TRIP10, JMJD8, RALGDS, PSMA5, KIF20A, EPHX2, AKAP8, PABPC1, HNRNPC, CAPNS1, MAGED2, IST1, TAF1, RPL36, TCP1, IMPDH2, PSME1, KDELR2, PABPN1, UNC45A, TSPEAR-AS1, MDM2,
ACTB, TEAD3, ANKRD36, TERF2, MYO9B, NOL11, MYSM1, TXNRD2, LPIN3, TOM1, PTPN12, SNHG12, RSAD1, PTCD3, TTLL3, ARPC4, STAG3L5P-PVRIG2P-PILRB, PPP2R2D, EPC1, ILKAP, ALYREF, PIAS4, SNX14, GLB1, RIPOR1,
U2AF1, COPE, LYPLA2, EEF2, TMEM248, PPP2R5C, SMAD4, SNRPA1, RPL35A, PPP2R5E, RNU6-6P, HIC2, NT5C3B, CFL1, MARS1, SF3B2, ORC1, COMMD3, PIP4P1, ARHGAP12, ERCC2, AMD1, SETD4, WASH2P, VEGFB,
MORC3, INSIG1, XRCC5, NDUFS7, TRAF7, RCCD1, RBIS, SLC25A1, MICALL2, SNHG32, XRN1, VWDE, HCFC1, KIF1B, TRIP12, MCTS2, ITPA, ZNF639, GBF1, ATP2A2, PRDX5, BICRA, GPS2, KIF23, POLR2C,
ZNF37A, USF2, RAVER1, PRPF40A, MTPAP, MLH1, OGA, HNRNPK, DMXL2, KLHDC2, IDE, SLC29A2, ABCC4, KMT2C, SKA2, ZHX1-C8orf76, SAP18, GRPEL2, GET4, PPT2, PMPCB, OFD1, KMT2D, MED10, DNM1,
EIF4G2, SMPD4, RPS16, SUCO, SMARCC1, NUCKS1, CDK2, MATR3, RAB3GAP2, ZNF146, ANK1, TM9SF3, SERHL, RGS14, B4GALT3, PPIH, EIF3D, FAM168B, LAMTOR5, P4HB, MMAB, SNRPA, ATF4, NUFIP2, DLG1,
GUSB, INTS15, YME1L1, MIR6807, RUSF1, RNF24, SNORD42B, CCT8, KLHDC3, LZTR1, DDX39A, YIPF2, POLR2E, IDH3G, CCT5, BCL2L2-PABPN1, IRAK1, KNSTRN, LDB1, GAR1, PI4KA, HNRNPM, CENPK, B2M, PLEC,
CEP72, LMNA, RPS4X, RANBP3, TBC1D10B, BUB1, SMARCA5, HK2, RPL41, CD164, POLE, ADRM1, ARRDC3, YPEL3, ARRB1, MAP3K4, KRI1, UBE3C, OXA1L, VSIG10L, ZNF143, SH3GL1, LPCAT4, WARS1, METRN,
RPS6KA1, NUP210, NFYC, AGO2, SSBP4, SMG5, NAT9, UBN1, KIF2A, NRBP1, CHCHD2, DNM2, UBE2B, RIF1, FAM13A, UBE2D2, UBE2Q1, SPAG5, NADK, B4GALNT1, SDF2L1, RNF145, TMEM9, ZFC3H1, CPSF4,
FAM178B, SNAI1, H3-3A, ACCS, TUFM, SCRIB, RARS1, ANTXR2, NFS1, GSPT1, MBD1, GATA2, NFKBID, TLN1, ZYX, SPTLC2, UBAP2, GMPPB, SRPRA, RPL22, SMPD4BP, FOSL1, FHOD1, EZH2, MDK,
ACAA1, SEPTIN2, MIR6758, PUF60, NCKAP1, TNKS, SRRT, DDX1, UGCG, LGALS8, SYNCRIP, MSL1, NCAPD3, HDAC10, ENSA, NIPSNAP2, ATP8B3, WDR1, RNF220, TUBB2A, NEU1, RAB12, RSKR, ARHGAP19, DHCR7,
NUDT4, HNRNPUL2-BSCL2, ATL2, RACGAP1, VPS13A, MAPK8IP3, IFT25, NFX1, MED13L, SND1, FBXW5, SNRNP25, CRNDE, XPO1, KLHL17, PYCR1, SUSD1, RUSC1, ADAT2, C2CD2L, PLEKHB2, FLVCR1, MCAM, MTHFR, ABHD16A,
G2E3, MMADHC, DDX18, PSMC3, ACVR2B, SAFB2, USP6NL, ADSS2, JPT2, RAD54L, ACADVL, PITPNM1, PFDN5, IMPDH1, MED1, KMT2E, TAF1C, PICALM, DDRGK1, ARAP1, ARHGEF1, HNRNPA2B1, MCM5, RPL37, RPL6,
MAPK12, LINC00115, RNU6-36P, ANLN, RBM5, HELLS, PPFIA4, STRIP1, NR2C1, PTP4A3, GIGYF1, RPS23, SCAF8, TIMELESS, TRIM33, YARS1, JAG2, NPC1, LNPK, CAT, PVRIG2P, MSI2, SMARCAD1, CDH24, ICAM5
